Organism: Rattus norvegicus
Source: Gene Ontology annotations
Aspect: biological process
Evidence codes: IEA electronic annotation; ISO sequence orthology

Genes annotated directly (1):
- Gli3 (GLI family zinc finger 3): involved in, IEA; ISO

Genes annotated directly: acts upstream of or within, ISO (4):
Bcl2l11, Dffa, Bax, Bak1

Shown not to apply (1):
- Bcl10 (BCL10, immune signaling adaptor): acts upstream of or within, ISO

GO term: thymocyte apoptotic process
Any apoptotic process in a thymocyte, an immature T cell located in the thymus.
Identifier: GO:0070242
Parent terms: is a T cell apoptotic process
